hypotension
Homo sapiens, Harmonizome dataset GeneRIF Biological Term Annotations

Blood pressure that is abnormally low. (Experimental Factor Ontology, EFO_0005251)

Set type: biological term
Association: gene-biological term associations from literature-supported statements describing functions of genes
Measurement: association by literature curation

Genes (20):
ABCB1, ACE, ADM, ADRB1, ADRB2, AGT, AGTR1, AVP, CALCA, DCTN1, EDN1, GCG, GHRL, GNAS, GNB3, HIF1A, NEDD4L, NOS3, SERPINC1, TFPI
